PMC7501262 F4
Homo sapiens, Enrichr library PFOCR Pathways 2023

Study: PMC7501262
Set type: genes read from a pathway figure of a published paper
Resource: https://pfocr.wikipathways.org/

Genes (13):
CDH5, HMGB1, ICAM1, IL1R1, IRAK1, IRAK4, MAK, MYD88, NLRP3, TLR2, TLR4, TRAF6, VCAM1
